mitochondrial inner membrane
Candidozyma auris, Gene Ontology annotations

The inner, i.e. lumen-facing, lipid bilayer of the mitochondrial envelope. It is highly folded to form cristae.

Identifier: GO:0005743
Synonyms: inner mitochondrial membrane; inner mitochondrion membrane; mitochondrion inner membrane
Parent terms: is a organelle inner membrane; is a mitochondrial membrane
Child terms with annotated genes: mitochondrial crista junction (1); inner mitochondrial membrane protein complex (4)
Aspect: cellular component
Evidence codes: IEA electronic annotation

Genes annotated directly: located in, IEA (14):
- CJI97_000434
- CJI97_001428
- B9J08_005505
- CJI97_004336
- B9J08_004519
- B9J08_004122
- CJI97_000111
- B9J08_000536
- B9J08_000328
- B9J08_004912
- CJI97_000538
- B9J08_004274
- CJI97_003328
- CJI97_000145

Further genes annotated to more specific terms (4):
- B9J08_001240
- CJI97_000976
- CJI97_002046
- B9J08_000567
